Organism: Homo sapiens
Source: DisGeNET, all sources
Class: Disease or Syndrome

Score 0.3 or more (1):
- FKTN (fukutin)

Score 0.1 to 0.3 (5):
LARGE1, POMT1, B4GAT1, POMGNT1, FKRP

Disease: MUSCULAR DYSTROPHY-DYSTROGLYCANOPATHY (CONGENITAL WITHOUT MENTAL RETARDATION), TYPE B, 4
UMLS: C2751052
